Organism: Homo sapiens
Source: Harmonizome dataset HMDB Metabolites of Enzymes
Set type: metabolite
Association: protein-metabolite associations by manual literature curation
Measurement: association by literature curation

Genes (34):
- APOC3 (apolipoprotein C3)
- PNLIPRP1 (pancreatic lipase related protein 1)
- MTTP (microsomal triglyceride transfer protein)
- LPL (lipoprotein lipase)
- APOE (apolipoprotein E)
- LIPG (lipase G, endothelial type)
- SLC27A1 (solute carrier family 27 member 1)
- CES1 (carboxylesterase 1)
- MGLL (monoglyceride lipase)
- MOGAT1 (monoacylglycerol O-acyltransferase 1)
- CPT2 (carnitine palmitoyltransferase 2)
- APOA1 (apolipoprotein A1)
- PLB1 (phospholipase B1)
- CPT1A (carnitine palmitoyltransferase 1A)
- LIPC (lipase C, hepatic type)
- PNLIP (pancreatic lipase)
- PNLIPRP2 (pancreatic lipase related protein 2 (gene/pseudogene))
- PNPLA4 (patatin like domain 4, phospholipase and triacylglycerol lipase)
- LIPA (lipase A, lysosomal acid type)
- CPT1B (carnitine palmitoyltransferase 1B)
- LIPF (lipase F, gastric type)
- CEL (carboxyl ester lipase)
- LIPE (lipase E, hormone sensitive type)
- PNPLA3 (patatin like domain 3, 1-acylglycerol-3-phosphate O-acyltransferase)
- DGAT2 (diacylglycerol O-acyltransferase 2)
- MOGAT2 (monoacylglycerol O-acyltransferase 2)
- P4HB (prolyl 4-hydroxylase subunit beta)
- CD36 (CD36 molecule (CD36 blood group))
- CETP (cholesteryl ester transfer protein)
- DGAT1 (diacylglycerol O-acyltransferase 1)
- APOA5 (apolipoprotein A5)
- MOGAT3 (monoacylglycerol O-acyltransferase 3)
- APOB (apolipoprotein B)
- APOA4 (apolipoprotein A4)

Gene set: TG(14:1(9Z)/20:0/20:3n6)
Link: http://www.hmdb.ca/metabolites/HMDB47827
